Organism: Homo sapiens
Source: miEAA, miRTarBase mature

microRNAs (21):
- hsa-miR-1271-5p
- hsa-miR-183-5p
- hsa-miR-1915-3p
- hsa-miR-212-5p
- hsa-miR-3189-3p
- hsa-miR-4323
- hsa-miR-4425
- hsa-miR-450b-3p
- hsa-miR-4688
- hsa-miR-5089-5p
- hsa-miR-5187-5p
- hsa-miR-6079
- hsa-miR-6513-5p
- hsa-miR-671-5p
- hsa-miR-6728-5p
- hsa-miR-6743-5p
- hsa-miR-6764-5p
- hsa-miR-6828-5p
- hsa-miR-769-3p
- hsa-miR-92a-1-5p
- hsa-miR-96-5p

microRNA set: ACY1
